# KLHL42

Organism: Homo sapiens
Source: miEAA, miRTarBase mature

microRNAs (57):
- hsa-miR-26b-5p
- hsa-miR-30c-5p
- hsa-miR-380-3p
- hsa-miR-371a-5p
- hsa-miR-6505-5p
- hsa-miR-192-5p
- hsa-miR-589-5p
- hsa-miR-299-5p
- hsa-miR-603
- hsa-miR-144-5p
- hsa-miR-593-5p
- hsa-miR-181a-5p
- hsa-miR-1-3p
- hsa-miR-4422
- hsa-miR-3925-5p
- hsa-miR-615-3p
- hsa-miR-193b-3p
- hsa-miR-155-5p
- hsa-miR-2054
- hsa-miR-362-3p
- hsa-miR-19b-3p
- hsa-miR-329-3p
- hsa-miR-548ar-3p
- hsa-miR-3941
- hsa-miR-892b
- hsa-miR-340-5p
- hsa-miR-4521
- hsa-miR-92b-3p
- hsa-miR-29b-1-5p
- hsa-miR-6715b-3p
- hsa-miR-200c-3p
- hsa-miR-92a-3p
- hsa-miR-548f-3p
- hsa-miR-200b-3p
- hsa-miR-3163
- hsa-miR-490-3p
- hsa-miR-5582-3p
- hsa-miR-3714
- hsa-miR-6835-3p
- hsa-miR-7848-3p
- hsa-miR-429
- hsa-miR-19a-3p
- hsa-miR-21-5p
- hsa-miR-8084
- hsa-miR-193a-3p
- hsa-miR-506-3p
- hsa-miR-6715a-3p
- hsa-miR-3910
- hsa-miR-374c-3p
- hsa-miR-124-3p
- hsa-miR-8485
- hsa-miR-32-5p
- hsa-miR-610
- hsa-miR-548az-3p
- hsa-miR-548a-3p
- hsa-miR-548e-3p
- hsa-miR-26a-5p
